Organism: Homo sapiens
Source: Human Phenotype Ontology gene annotations

Genes with this phenotype in their diseases (1):
- NF2 (NF2, moesin-ezrin-radixin like (MERLIN) tumor suppressor): NF2-related schwannomatosis (OMIM:101000, 65/111)

Phenotype: Unilateral vestibular schwannoma
A unilateral vestibular schwannoma (acoustic neurinoma).
Identifier: HP:0009590
Parent terms: is a Vestibular schwannoma
